Organism: Xenopus laevis
Source: Gene Ontology annotations
Aspect: biological process
Evidence codes: IMP mutant phenotype

Genes annotated directly (2):
- fzd8.L (frizzled class receptor 8 L homeolog): acts upstream of or within, IMP PMID:21059920
- invs.L (inversin L homeolog): acts upstream of or within, IMP PMID:21059920

Further genes annotated to more specific terms (1):
wt1.S

GO term: pronephric proximal tubule development
The progression of the pronephric proximal tubule over time, from its formation to the mature structure. A pronephric nephron tubule is an epithelial tube that is part of the pronephros.
Identifier: GO:0035776
Parent terms: is a pronephric nephron tubule development; is a proximal tubule development
Child terms with annotated genes: pronephric proximal tubule morphogenesis (1)
